Breast_Wood10_71genes_FoldChange>2
Homo sapiens, GeneSigDB

Supplementary Table 3D: All genes with fold-change > 2 vs control significantly altered only by E2+Tam (n=169).

Tissue: Breast
Study organism: Human
Platform: Affymetrix array (custom)
Source paper: PMID 20103679, ST3-D1

Genes (53):
- ANAPC4 (anaphase promoting complex subunit 4)
- CDKN2A (cyclin dependent kinase inhibitor 2A)
- PCNA (proliferating cell nuclear antigen)
- CCNE2 (cyclin E2)
- ATM (ATM serine/threonine kinase)
- ANAPC11 (anaphase promoting complex subunit 11)
- CDKN2B (cyclin dependent kinase inhibitor 2B)
- CDC20 (cell division cycle 20)
- SKP2 (S-phase kinase associated protein 2)
- ATR (ATR checkpoint kinase)
- CDC25C (cell division cycle 25C)
- CDK1 (cyclin dependent kinase 1)
- MDM2 (MDM2 proto-oncogene)
- CDK4 (cyclin dependent kinase 4)
- RBL1 (RB transcriptional corepressor like 1)
- CCND3 (cyclin D3)
- CCNE1 (cyclin E1)
- MAD2L2 (mitotic arrest deficient 2 like 2)
- ORC3 (origin recognition complex subunit 3)
- CDK7 (cyclin dependent kinase 7)
- YWHAB (tyrosine 3-monooxygenase/tryptophan 5-monooxygenase activation protein beta)
- PRKDC (protein kinase, DNA-activated, catalytic subunit)
- CDC14B (cell division cycle 14B)
- PTTG1 (PTTG1 regulator of sister chromatid separation, securin)
- CCNB2 (cyclin B2)
- MCM3 (minichromosome maintenance complex component 3)
- CDC45 (cell division cycle 45)
- CDK6 (cyclin dependent kinase 6)
- BUB3 (BUB3 mitotic checkpoint protein)
- CDKN1B (cyclin dependent kinase inhibitor 1B)
- BUB1B (BUB1 mitotic checkpoint serine/threonine kinase B)
- CCNA1 (cyclin A1)
- SKP1 (S-phase kinase associated protein 1)
- CDC16 (cell division cycle 16)
- CREBBP (CREB binding lysine acetyltransferase)
- ORC4 (origin recognition complex subunit 4)
- CCNB1 (cyclin B1)
- MCM6 (minichromosome maintenance complex component 6)
- SMAD2 (SMAD family member 2)
- MAD1L1 (mitotic arrest deficient 1 like 1)
- E2F1 (E2F transcription factor 1)
- CDC6 (cell division cycle 6)
- E2F3 (E2F transcription factor 3)
- CDKN1C (cyclin dependent kinase inhibitor 1C)
- FZR1 (fizzy and cell division cycle 20 related 1)
- SMAD4 (SMAD family member 4)
- MCM4 (minichromosome maintenance complex component 4)
- MAD2L1 (mitotic arrest deficient 2 like 1)
- CCNB3 (cyclin B3)
- SFN (stratifin)
- CHEK1 (checkpoint kinase 1)
- BUB1 (BUB1 mitotic checkpoint serine/threonine kinase)
- CCND1 (cyclin D1)
